GO term: left lung morphogenesis
Species: Mus musculus
Database: Gene Ontology annotations
Description: The process in which anatomical structures of the left lung are generated and organized.
Identifier: GO:0060460
Parent terms: is a lung morphogenesis; part of left lung development
Aspect: biological process
Evidence codes: IMP mutant phenotype

Genes annotated directly (3):
- Cfc1 (cryptic, EGF-CFC family member 1): acts upstream of or within, IMP PMID:10521397
- Nodal (nodal growth differentiation factor): acts upstream of or within, IMP PMID:11311163
- Pitx2 (paired-like homeodomain transcription factor 2): acts upstream of or within, IMP PMID:11493526
